# L-methionine transmembrane transporter activity

Organism: Bos taurus
Source: Gene Ontology annotations
Aspect: molecular function
Evidence codes: IEA electronic annotation; ISS sequence or structural similarity

Enables the transfer of L-methionine from one side of a membrane to the other. L-methionine is 2-amino-4-(methylthio)butanoic acid.

Genes annotated directly (1):
- SLC43A2 (solute carrier family 43 member 2): enables, IEA; ISS

Identifier: GO:0015191
Parent terms: is a L-amino acid transmembrane transporter activity; is a methionine transmembrane transporter activity
